# Hand, Foot and Mouth Disease

Organism: Homo sapiens
Source: Enrichr library DisGeNET
Set type: genes associated with a disease
Resource: https://www.disgenet.org

Genes (18):
NR4A3 VDR CPVL DLL1 DDX46 IL6 VHLL CA10 IFNAR1 OAS1 IFNA1 IFNA13 SCARB2 DLL4 CHN1 GNE IL17F DHX16
